Organism: Saccharomyces cerevisiae S288C
Source: Gene Ontology annotations
Aspect: molecular function
Evidence codes: IMP mutant phenotype; RCA reviewed computational analysis

Genes annotated directly (1):
- XPT1: enables, IMP PMID:10217799; RCA (part of purine-containing compound salvage; occurs in cytosol; has input 9H-xanthine; has input 5-O-phosphonato-alpha-D-ribofuranosyl diphosphate(5-); has output diphosphoric acid)

GO term: xanthine phosphoribosyltransferase activity
Catalysis of the reaction: diphosphate + XMP = 5-phospho-alpha-D-ribose 1-diphosphate + xanthine.
Identifier: GO:0000310
Synonyms: xanthine-guanine phosphoribosyltransferase activity
Parent terms: is a purine phosphoribosyltransferase activity
